Organism: Mus musculus (genes given as human orthologs)
Source: Harmonizome dataset Allen Brain Atlas Adult Mouse Brain Tissue Gene Expression Profiles
Set type: tissue
Association: gene-tissue associations by differential expression of gene across tissues
Measurement: gene expression by in situ hybridization

High expression (1015):
GML, PACRG, HMBOX1, GEM, TDRP, KCNJ14, TAPT1, POLRMT, TCP1, MFAP3L, SLURP1, EDF1, CD151, PGAP4, DFFA, ITPR3, FAM135B, SLC5A7, CYB5R1, AHNAK2, ATP6V1G1, CASP14, CAPN2, CPEB1, MSN,
HCAR1, WTAP, LAMTOR1, HSPB8, SHISAL2B, UCP1, NINJ1, LXN, TTK, BSCL2, PMP22, CD55, GPR107, SMCO1, SLC7A14, SLC26A5, ARL6IP6, ARHGAP35, NRAP, REEP1, CIAPIN1, BTBD2, CHP1, ANO10, DPYSL3,
SARM1, PRRG1, ANXA4, PWWP3B, CAST, MECOM, SMAD1, MARCHF5, LRRC14, RPAIN, CFL2, HTR3A, ANKS1A, PDGFD, SGCB, RALA, LAYN, ACLY, ATP5F1D, CAPN1, KRT13, UPK3BL1, GSR, ABCA7, SEC23A,
ARB2A, HSPB1, MSANTD3, SLC18A3, PAQR7, ADIPOR1, TTBK2, NSG1, TRIM16, ISOC1, IARS2, TBC1D9B, SYNC, CHRM2, BABAM2, ARL16, TRIM42, PAPPA, CHODL, LSM3, LRSAM1, PUS7L, ACTR1A, IL7, RPTN,
GYG1, HTRA1, BEAN1, MCAM, CHMP3, ADAM19, LIMS1, RGS6, NCOA7, SRP19, S100A10, PSMB7, TNS1, STIP1, SPR, HPD, NPEPL1, CDA, TNNT2, SLC35F2, EIF4E2, BCAM, LYPLA2, ZNF296, TBC1D19,
MAGEA11, SVIP, TSEN34, CYP51A1, BBLN, PCYOX1L, PFKFB4, STK32A, SIAE, SERINC3, CCT7, HCN1, ITGB1, ARL6IP1, CEACAM19, MTIF3, DMP1, PRAF2, TMOD1, TMTC1, PGS1, RET, MFSD8, SLITRK4, IP6K3,
NDUFB10, SELENOO, WDR5B, PIP4P1, NDUFB7, GMPR, GLRX3, SERPINA3, FKBP3, IGDCC3, ANXA2, SKP1, UBE2V1, AGTPBP1, MAP3K9, RARRES1, TM2D1, P2RX6, NEFL, MSH2, FABP5, HAL, PDHB, EHD3, AGPS,
SLC6A15, DIPK1A, TMPRSS5, PAIP2B, DOCK11, GPR82, DMXL2, ATP5MJ, EIF3K, CPT1A, THOP1, AMER1, SEMA6A, RBM6, GABARAP, RAPGEF6, GLRA4, RSPO2, PIP5KL1, CYP2U1, POPDC3, SLC38A12, CISD3, CPNE1, SCAMP1,
ABCA3, ATR, OR4K1, SFTPC, SPDYA, EIF1B, DYNLT3, PFDN2, OR13G1, PELI3, SCAMP3, COMMD9, PTGES3, PCYT1A, CCDC102A, EIF4B, EPC1, SLC25A39, DEGS1, LGALS1, COPB2, NOL3, JAK1, EXOSC3, CYBC1,
GLYAT, OAS1, SLC15A5, SLC9A8, MRE11, TULP1, MICU3, ATP5PO, DCUN1D4, EMC9, UMODL1, ALKBH6, COQ3, BCKDK, TUSC2, STAM, UFSP2, BICD2, ATP9B, ENDOD1, SSR2, MAPRE3, FLOT2, DSCC1, SGCA,
AKAP12, SLC10A4, LIFR, DNAJA3, PSMD13, HTRA4, MRPL12, POMGNT2, SPATA16, LYPLA1, EPHB2, AK3, PGLYRP2, PPCS, HSPB6, APOBR, SYT3, PCYT1B, LRP11, MRPL51, CCDC184, ITGA6, KCTD15, QTRT2, LIMK2,
ATP6V1F, RELB, MYLK4, CTIF, PRELID3B, FANCE, KHK, PSMD7, ANKRD35, ANKLE1, C5orf47, RIMKLA, SUSD2, TIGD4, HAUS2, SPIRE2, ALG2, BRD8, PPL, SCN4A, ASIC5, LMOD2, FAM120B, LCOR, APOA4,
RAB2B, CALCB, GYS1, UBE2N, AKAP6, PDCD6IP, COL14A1, TBC1D2B, ANKRD6, MRPL47, MAP3K13, RORC, NXPE3, PNPT1, TMEM185A, SNIP1, CENPQ, KNOP1, MAP6, HSPB2, USP14, TMEM231, IRF9, TNFRSF21, UTP6,
AFF3, PRSS37, ECHS1, SOX21, ARMCX1, SERF2, PSMC2, EDA2R, DHRS1, VARS1, SPATA21, PIGO, SEZ6L2, MLEC, DIO1, TPD52L3, ARFGEF1, MYDGF, PRDM4, MPDU1, MICALL1, SOWAHD, MMP13, TRIM72, DDRGK1,
DDX52, PPP2R2B, CHCHD2, EXOG, CADPS, EPC2, PFN3, DIS3, RYK, ABCA5, MYL6, RRP7A, LYSMD1, SLC9A7, FAM89B, IMPA1, DOCK8, GLO1, SNX8, ACADL, A4GALT, TMEM126B, PTGDR2, TMEM43, PARP16,
HADHA, CSK, LDAH, MS4A6A, INCA1, SIGMAR1, RPP30, RFK, ENTPD3, HDDC2, GTF2B, URB2, TMEM234, CRYGB, ATP5MF, DUS1L, UAP1, CD99L2, ARHGEF18, PUM3, TRIAP1, RAB13, BDP1, DDX24, ATOX1,
GPHN, UBR1, C5orf15, STMN3, TAS1R1, MAP1B, NMUR1, DDB2, ELP5, NDUFAB1, SLC30A9, PRXL2B, UFD1, DNAJC21, NEFH, PTOV1, ECSCR, SEC31A, PLEKHG4, SLC7A2, MRPS35, SLC45A4, NEK9, PIK3R3, CALN1,
MRPL54, BCL2L13, MRPS18B, MRPL52, CAT, TPRG1L, SPATA46, HDLBP, UBE4B, DLAT, SKAP1, ZZEF1, RTN2, ACAT1, MEDAG, ATG7, DMRT3, COPS7B, SSBP2, AGTR2, ZNF654, MTAP, TUBAL3, PBRM1, FZD8,
SMIM20, CCDC81, SAR1B, CDC34, IPO4, NKIRAS1, MIEN1, TTLL12, ACAD9, HLA-A, SLC28A2, MYO18A, ZYX, HAPSTR1, PSMC1, LCP1, CYP27B1, LAMTOR4, HSD17B7, SLC25A30, TGM1, CLMB, FAM199X, CPTP, SQLE,
JUN, UTS2B, NDUFV3, VTA1, PPM1J, CLINT1, AQP11, SLC25A12, ADAT2, CEP152, DRC2, AEN, KLHL12, MFN2, PAPSS1, RNF223, ARRDC1, NCAPD2, ENOX2, CPLX1, SNCG, HADHB, PIGZ, TUBB3, BLTP3A,
CCL21, PPP1R14B, HIP1, SGCD, ZZZ3, INTS9, GBGT1, TARS2, ENTPD6, STX8, GORAB, WWP1, KIF5A, DTNBP1, COL4A2, MYO1C, MORF4L1, SPRYD4, SMURF1, TBCB, UBLCP1, SACM1L, ADGRG7, PRSS12, HOXD9,
TRIM68, SCG3, GPT, RAB11FIP5, CDK10, CSNK1D, EIF5B, ASPHD2, SH2D3C, GPC1, COPS8, P4HTM, FERMT3, CLCN6, SIT1, HFE, ATG9A, CCSER2, VWA5A, MAPK9, OPA1, SLC2A6, CLASP1, MT-ND3, FSCN3,
MTM1, CCDC22, TRMT1L, SLAMF7, MRPS7, SYT15, CNNM2, CRBN, CCM2, NRG4, TEX26, NCCRP1, STAMBPL1, AGAP1, CLDND1, LENG9, GHSR, KLF7, CIDEC, EML4, DNAJC25, SCAPER, NIT1, TIRAP, ESPL1,
CFAP221, KIAA2013, RPL12, CELA1, PLEKHB2, BLZF1, TFB1M, WDFY2, NDUFB6, TRADD, TCP11L1, SUPT4H1, CPN2, ELP3, PSMD11, GALK1, TRAPPC8, POLR3E, IRAK3, TNNI3K, ZFP37, CCDC68, MCRS1, IDNK, USP5,
DIPK1B, PABPC5, PHF1, PLBD2, ENTPD7, ARF5, SUN2, PPHLN1, COPE, UBQLN1, NCKIPSD, RNF181, MTFR1L, RNF135, CCDC186, NDUFA12, TMEM14C, MMP19, DRC3, MIA2, PSMB1, ASPNAT, NAP1L4, SCPEP1, GBF1,
EIF6, NTMT1, GPR157, TAS2R60, PHYHIPL, RABAC1, CRYGN, ISG15, TRMT10A, VAC14, ZNF2, CC2D1B, CFAP36, COG6, SMAD6, TSSK3, ETFDH, MOGS, COG7, GBX2, ARMC6, EHMT2, SIAH3, DMAP1, CAPZB,
ZUP1, GFRA1, GOLIM4, FCHO2, ZC3HC1, DHCR7, ING3, NYAP1, LIG4, GPC2, CISD1, SAMD3, UHMK1, PPP2R2A, ATIC, SNRNP48, SKIC2, NGDN, LGALS8, ERAL1, PGF, SPTY2D1, ADAM9, SLC44A3, ANO6,
PLCE1, OSGEPL1, FABP6, CAB39, NAALADL1, DNAJC15, NR2C2AP, NDUFS8, TRAF3, ECSIT, KGD4, MATN3, MARCHF1, CADM3, KRT25, MRPL16, DPCD, PEX6, REEP4, CDK2AP1, G0S2, FDPS, WDR18, MOSPD1, S100B,
WNT8B, TFE3, ZNF511, FGF18, ZNF469, ARL5A, PFDN1, CNIH1, CCS, CDC50A, COPG2, CACYBP, UBE2Q2, PAFAH1B1, MRPS21, KASH5, POLR1F, AMDHD2, RND3, FASN, SBNO2, MTHFD2, STK38L, TMEM184C, GPAT4,
HOXC10, TRMT13, TIMM13, ZNF519, TMEM205, SPRTN, ANKRD49, GINS4, USP20, LAMTOR2, MCM9, TMX3, FASTKD1, GLUL, PRUNE2, NSMCE3, KLC1, CLIC6, PSMD12, CHCT1, C8orf33, NCAPH2, CD302, NOL6, SHLD1,
NDUFV2, NUTF2, SYNDIG1, DDI2, ZNHIT1, MAP9, EPPK1, WNT10B, AOX1, HSPE1, FLYWCH1, ACAT2, FLNC, EDARADD, TEX261, STK31, MAP2, ESD, HMOX2, NUDT17, MVK, CISD2, SCYL1, HABP4, EIF3A,
RNASEH2C, DRG2, NDUFB8, GUCD1, ACKR1, CLPB, SART3, C1GALT1, ZCCHC2, FES, PGRMC2, CHPF, NDUFV1, FLT4, ATP11C, KLB, STIM1, METTL14, THEM4, OSBP, C3orf62, FAABTP, SLC38A7, PCYOX1, NSDHL,
GNS, RHOB, GSDMD, RTP1, MED18, NAA10, WDR1, PTPN22, CASKIN2, PLSCR4, DECR1, CDC25C, ZBTB25, CDCP2, POMT1, TMEM87A, ANXA5, PAQR8, ABCB9, CDR2, CEP290, EIF3B, DDIT4L, MPHOSPH8, COA3,
CLTB, RPS6KA6, CCDC70, MYC, NDC80, ANAPC2, DNAJB4, DDX1, MAPK3, PTCD3, NFKB2, KLHL40, DEPP1, METTL4, NUDT7, FBXO31, GADD45GIP1, LRCH4, DDIT4, C1QL4, FBRS, CRKL, MEN1, ADRA2B, CAMKK1,
CORO1C, CREG2, TRPC4AP, ASTE1, SEC14L4, SMPX, LRRC8C, AXIN1, MRGPRD, TMEM184B, CCDC92, IKBKG, SLC38A4, P2RY2, IFNGR1, PALMD, PRDX1, FITM2, AHCYL1, AANAT, NUDT4, VCPKMT, MGARP, GTF3C5, CHD9,
SMG9, GSTM3, ADRA1A, NPLOC4, CCDC43, BPHL, TPGS2, INTS2, TMEM62, NHERF2, RHOF, TXNRD1, STAP1, CST9L, SLC19A2, MRPS33, ITGA3, WNK1, OSBPL6, ACADS, RARS1, SALL4, KLHL27, BMPER, FSIP2,
TNNI1, DDX51, C1orf159, HMG20B, GSTM4, GSDME, ZNF367, CACNG7, TLN1, TSFM, UTRN, CCDC34, NOL12, SUDS3, CMTM3, UBE2L3, FOXA3, SPINK5, CCT4, BRAF, MYBL2, COPS5, MPLKIP, SLC9D1, SNX10,
NIPAL1, GEMIN8, OLFML2B, GPSM1, UFC1, TK1, ZFYVE9, CHLSN, PSMD1, UTP3, RNF157, RAB7B, PYGB, NIPA1, CFAP52, METAP1, HGSNAT, GFUS, EIF5A2, EMB, TCIM, H2AZ1, EDN3, SLC35F6, ORC5,
LRPPRC, USP8, TEX264, KCNMB4, KATNIP, AP3B2, SLC9A1, DDX10, RSU1, SAXO6, APC2, GPCPD1, KLRD1, FH, CACNA2D3, F13B, DARS1, HARS1, ALDH1A2, PANX1, CDC20, COXFA4, GGA2, HAX1, EIF2S3,
NOP9, SUFU, ASXL1, TREX1, CARD11, SLC27A4, TM9SF2, ZNF208, PAK2, CTSB, NELFB, PPA1, TBC1D2, PPP2R2D, ELOC, APLP1, DNAJB14, TMEM207, UROS, XK, UBE4A, BCAT2, MAPKAP1, DDX56, MSH4,
SLAIN1, LRBA, TMEM242, CCDC127, UCK2, LMNA, DDX27, TP53BP2, TYW5, DCAF8, PWWP2B, CCDC124, UROD, DNAAF5, DHDDS

Low expression (578):
SUCLG2, CNTNAP3, CALB1, CAMK2A, CDK14, SAP30BP, MYO1B, RPP25L, HIC1, PHC1, WFDC1, MANSC1, PLCG1, SBF2, IYD, TNRC6B, NFIX, GRB7, ARGLU1, ZNF292, DDX5, TRANK1, DPY19L3, ZC3H6, OR6A2,
HPDL, PLK2, ELK3, GARIN1B, PCDHGA7, FOS, TNC, SLC66A2, LAMB1, NXPH3, LAMC1, LGALSL, ZMYND8, GRIK3, GRIK1, NHERF4, CXCL14, RXRG, ARNT, TTYH1, UQCC4, SOX4, PPIC, TUB, TRPV4,
YPEL1, VRK1, MBD4, PEX2, CYSRT1, PABPC4L, ZFP36L1, EGFR, PPP2R2C, PCDHGA10, SDR16C5, IGSF8, NDST1, ERAP1, CISH, EFNB1, RBFOX1, SMC3, SLCO2A1, ZNF428, RGS8, ITGA11, GRK3, SNX15, CIMIP5,
PRKCE, FER1L5, CCND2, TRPC3, BARHL2, OTOA, SERGEF, KRABD3, BHLHE23, SLC13A5, PARD6B, C16orf96, HOXA6, PNLIPRP2, SLC22A6, LCA5, ACTN2, CDH11, KRTAP15-1, NKTR, B3GALT2, PCDHGA8, SPHK2, ATXN7L1, TSPAN5,
DNER, MEIS3, LOXL2, OPCML, FXYD5, SAMD5, CADM2, INTS14, HOXA9, H2BW2, ENOPH1, RINT1, BAHCC1, PPP1R16A, BCL9, FOXJ2, RNF114, FHIP1B, GBP5, SRSF2, TBCK, USF3, GDPD2, PCDH18, KYNU,
HLF, TPRKB, IL10RB, MDM4, LOC102288414, EFTUD2, AGAP2, BHLHE40, PLK5, GPR20, IGFBPL1, DOC2A, ACTRT3, ETS2, DNTT, DENND2B, CCNY, SYBU, CA12, PRKG1, NLRP2, UCMA, CXADR, NHLH2, KANK3,
RASD2, SAP130, MDH1, KCNC1, PUM2, DAPK1, QPCTL, SEC61A1, ZNRF1, PDXP, SPHKAP, PTPRB, TOB1, C11orf58, SRCAP, H2AZ2, ARFGAP2, CYB5A, VCAM1, KIF24, FBXL5, DUSP3, PDE6C, ANKRD34A, FUCA1,
RGS12, SOX2, UTP15, OPN3, ZNF786, TAF6, ZNF664, EBF1, RASSF10, KRT24, SFXN3, ARHGAP29, STK38, EIF2AK4, DLG3, MDGA1, MOV10, SV2A, TERF2IP, PHC3, PCP4, STOX2, PNPLA1, LURAP1, FKBP10,
ARMC10, CNOT3, NEMP2, UNK, ARSB, TWIST2, KL, YEATS4, SAFB, GALNT14, STUM, SYNGR3, YWHAE, VPS33A, TFAP2D, SMARCC2, CASD1, MPPED2, EPS8L2, CTSF, IRX1, KCNF1, C19orf44, CUTC, SPAG5,
FAM20A, KCNK10, EFNA2, PIM1, RNF215, HMGN1, CD200R1L, WNK2, SRSF9, ATAD5, NLRC4, PRKAA2, DLG1, KLF5, SSTR1, RPE65, EXD2, LRP6, FRMPD2, FADS2, PCDHGA5, LCN10, CLDN17, SLC35D4, SELPLG,
DGKB, RCVRN, CNPY1, OR10A2, TRIML1, CMIP, LRWD1, PCK1, TCP11X2, ZFYVE21, CHERP, CLEC11A, PISD, PWWP2A, FZD5, GPR153, TSPAN14, CYP46A1, LGR6, PICK1, TMEM91, EIF5A, SH3KBP1, NPY, ARL6IP5,
METTL2A, C1QTNF4, PTH1R, USP2, SLC35A1, RANGAP1, PDX1, KCNJ6, ZNF280B, LRTM1, WDR33, ZNF830, COL19A1, MPP3, NRXN1, RB1, ZIC1, TENT2, SPEN, LRFN5, IGFBP4, OTUD6A, OCLN, NCOR1, SHMT2,
CDK19, PCDHA1, RMDN1, CBLL1, GLIPR1L2, ZMIZ2, ATP13A5, PPP3CB, TNRC6C, EEF2KMT, TMEM178A, ALDOB, YTHDF3, GLG1, GSC2, GATC, PNISR, NTM, PTPMT1, AQP2, CADPS2, RDH10, BAIAP2, ATF7, FCSK,
UGGT2, MMP14, MAN1A2, RXFP1, SAXO1, ARHGAP27, NCAM2, SNX33, COCH, CTNNA2, GABPB2, CLIP2, ASIC3, SYNPR, TSPOAP1, SLC8A1, CTNNB1, TDO2, GPRC5C, PRRG3, B4GALT4, MARVELD1, GJB2, DKK1, HOXC9,
PRKCA, DYNC2H1, SLC11A1, CD300LD, DRD1, IL1RAPL2, PPP1R11, EPCAM, TGS1, FKRP, UCHL5, GJC1, PGGT1B, CDON, HYOU1, SMC4, CLP1, TCN2, SELENOV, RAB28, ZFP92, ETV5, THBS4, ZMYM4, LHFPL2,
WIPF2, CYP11A1, AURKA, IGFBP5, DNM1, MFSD12, ZNF865, SLC6A1, SPG21, HIVEP2, VSIR, NTRK1, SP4, FABP4, CCNT1, DEUP1, POLR2K, AMELY, RLN1, TEX44, NTAN1, SETX, ERGIC1, ARG2, COBLL1,
ARL4A, RRM1, GKN1, TLE2, EDNRA, ZNF12, BPTF, ZEB2, SLC1A3, ACOX1, CSRNP3, CDK2, KIF4A, AFAP1L1, SRFBP1, RBM10, FAM107A, ATF5, FOXF2, TMEM240, ITGB6, ZMYM5, AKR1C4, ADAMTSL1, ARK2N,
CECR2, EPOR, SUPT5H, ZER1, UQCC2, ANKRA2, DYRK1A, TFAP2C, BCLAF1, CTBP1, WEE1, C5orf34, SYNE2, CD300LB, SYT10, RNF183, CRTC3, CEBPA, SCP2D1, PTCRA, IL17RA, EIF4EBP1, SLC2A13, NCDN, GRIA2,
OSMR, TIAL1, KIAA0825, TRPC7, SNCB, NCF2, EIF2AK2, SMNDC1, UBXN10, TTYH3, BBX, BNIP5, TMEM138, SEPTIN5, DTX3, DDR2, SLC6A17, NCALD, TIAM2, USP7, RTL6, CPSF7, TRAK2, RETREG2, RBM39,
VHL, ADAMTS9, FAM234B, SLC27A1, PDE5A, CUL1, SPATA32, ITPRIPL2, MND1, PRDM14, MAPK4, KREMEN1, GPR19, DGAT2, ERO1A, RELN, PCDHA10, RGSL1, PRSS57, TGFB1, TBCE, PTAR1, NNAT, CAPN6, PITPNM1,
OPHN1, RPL31, PBXIP1, SOX8, ARNT2, CDC6, SLC60A1, USHBP1, PRRC2C, KIRREL3, KLF4, SOS1, CDH2, HOXA7, SAA2-SAA4, COL9A3, VAX1, SERPINA9, PPP1R1A, RD3, MRPL1, ERBB4, FOXO3, FBXL14, SMARCD1,
RELL1, CD300A, UGT2A1, NUP107, SAMSN1, DLX4, PPME1, PCDHA4, PBX2, SEPTIN12, LRCH2, EFHB, PDSS1, NCEH1, RAI1, BMP4, LRTM2, RXFP3, BEX4, ZNF76, ILF3, EFS, RAB5A, CTDSP2, ACOT2,
NOTO, AUTS2, UBL3, USP10, ZNF658, LRATD2, ZSCAN26, TTC14, OPTC, C1QB, CSTF3, MGAT5B, EYA2, SH2D7, RTN4R, CYS1, PARP12, PAOX, C1QC, RGN, RPS6KA2, SHISA7, PDIA5, SCN2B, PLA2G3,
CFP, CCDC138, PRDM1

Gene list: superficial stratum of r6Lim
